GO term: mRNA dihydrouridine synthase activity
Species: Bos taurus
Database: Gene Ontology annotations
Description: Catalysis of the reaction: mRNA-uracil + NAD(P)+ = mRNA-dihydrouridine + NAD(P)H+ + H+.
Identifier: GO:0106414
Parent terms: is a RNA dihydrouridine synthase activity
Aspect: molecular function
Evidence codes: IEA electronic annotation

Genes annotated directly (1):
- DUS3L (dihydrouridine synthase 3 like): enables, IEA
